Organism: Homo sapiens
Source: Enrichr library Rare Diseases AutoRIF Gene Lists
Set type: genes associated with a disease
Resource: https://amp.pharm.mssm.edu/geneshot/

Genes (17):
ACE, CCL13, CCL5, CCR7, CD34, CD4, CD68, CIC, IFI16, ITCH, KIT, MOK, MOS, NUCLEOLIN, PAH, SSB, TGFB1

Set: Linear scleroderma (subtype)
